# detection of chemical stimulus involved in sensory perception of smell

Organism: Xenopus tropicalis
Source: Gene Ontology annotations
Aspect: biological process
Evidence codes: IBA biological aspect of ancestor

The series of events involved in the perception of smell in which an olfactory chemical stimulus is received and converted into a molecular signal.

Genes annotated directly: involved in, IBA (81):
- LOC116408613
- LOC100497608
- LOC100489435
- LOC116409593
- LOC100489228
- or5l1 (olfactory receptor family 5 subfamily L member 1)
- LOC116409553
- LOC100498228 (putative gustatory receptor clone PTE03)
- or2t2 (olfactory receptor family 2 subfamily T member 2)
- LOC100497451
- LOC116409642
- LOC100495989 (odorant receptor 131-2)
- LOC100488285
- LOC116409552
- or64i3 (olfactory receptor family 64 subfamily I member 3)
- LOC100485036
- LOC116409549
- LOC116411025
- LOC100492027
- LOC101735195
- LOC100497132
- or64i4 (olfactory receptor family 64 subfamily I member 4)
- or65b8 (olfactory receptor family 65 subfamily B member 8)
- LOC116409555
- LOC116409645
- LOC116409646
- LOC116409644
- LOC116409632
- LOC100496978
- or64i1 (olfactory receptor family 64 subfamily I member 1)
- LOC116408614
- LOC100495609 (odorant receptor 131-2)
- LOC116409585
- LOC100485112 (olfactory receptor 10A7-like)
- LOC116409587
- LOC116408612 (putative gustatory receptor clone PTE03)
- LOC100489874
- LOC116409546
- LOC116406832
- LOC116409639
- LOC101734834
- LOC116409637
- LOC116409554
- or16h2b (olfactory receptor family 16 subfamily H member 2B)
- or16h2c (olfactory receptor family 16 subfamily H member 2C)
- gpr148 (G protein-coupled receptor 148)
- LOC116409584
- LOC100491799
- LOC116409649
- LOC116409648
- LOC100485695
- LOC100498544
- or65b3 (olfactory receptor family 65 subfamily B member 3)
- LOC101730256
- LOC116407775
- or10bn1b (olfactory receptor family 10 subfamily BN member 1B)
- LOC100489544
- LOC100496130 (odorant receptor 131-2-like)
- LOC100496538
- LOC116408611
- LOC116409548
- LOC100494661
- LOC116409633
- LOC116409556
- LOC100485793
- LOC116409647
- or13ar3 (olfactory receptor family 13 subfamily AR member 3)
- LOC116411024
- LOC116406809
- or64h1 (olfactory receptor family 64 subfamily H member 1)
- LOC116408616
- LOC108648841
- LOC116409547
- LOC101730344
- LOC116409550
- LOC100489384
- LOC116409545
- or64j1 (olfactory receptor family 64 subfamily J member 1)
- LOC100488505 (olfactory receptor 2G3-like)
- or2t4 (olfactory receptor family 2 subfamily T member 4)
- LOC116409631

Identifier: GO:0050911
Synonyms: perception of smell, detection of chemical stimulus; perception of smell, sensory detection of chemical stimulus; perception of smell, sensory transduction of chemical stimulus; sensory detection of chemical stimulus during perception of smell; sensory detection of scent; sensory detection of smell
Parent terms: is a detection of chemical stimulus involved in sensory perception; part of sensory perception of smell
